hsa-miR-3658
Homo sapiens, Harmonizome dataset TargetScan Predicted Nonconserved microRNA Targets

Link: http://www.targetscan.org/cgi-bin/targetscan/vert_70/targetscan.cgi?mirg=hsa-miR-3658
Set type: microRNA
Association: target gene-microRNA associations predicted using nonconserved miRNA seed sequences
Measurement: association by computational motif search

Genes (727):
COXFA4L3, SCP2, CD55, MAGEB4, SFT2D3, ZNF407, PCDH1, C2orf80, DISC1, CMKLR2, ALOX5AP, DDX53, UCHL5, BLVRA, KLRC1, BLTP3B, CCDC102B, CFAP52, SOAT1, DIMT1, PABPC3, AADAT, GUCY1A1, ANTXR1, ELK4,
PROSER1, COL4A2, HAT1, CMTM8, LRIF1, SNX7, INSC, GBP1, RTL3, PRC1, F2R, BAGE, KLRC2, GBP5, TSPAN19, GLCE, MTO1, IL5, GPR183, PRRT2, MDM2, AADAC, ZBTB41, TTC19, FBXO34,
FDX1, LARP7, DSCC1, MTMR3, ATPSCKMT, AADACL3, SHOX, GPLD1, ADAMTSL3, ZNF431, TRA2A, B3GALT2, SLC5A4, FLVCR1, RC3H2, ASPA, TDRP, RFX8, GABRA6, NUP54, PCDHB4, CEP97, ENPP4, POU5F1B, RELT,
PSMD10, G3BP1, BRAF, USH2A, DIAPH2, ANAPC7, NID1, EIF1AX, CENPK, PLEKHA8, TSEN2, NRG4, PWP1, BBOF1, IDI1, MYL1, NPEPPS, ADH7, RBP3, NRSN1, HMGB1, ZNF555, RSPH4A, KLHL2, INTS7,
BTNL9, IL36B, TRIM5, CEP290, RNFT1, TRAPPC13, CAVIN2, HS3ST3A1, ATP5PO, VAX1, SPTBN1, CORIN, LYST, NT5C1B-RDH14, RALYL, TNFRSF6B, IGFBP5, FUCA2, MICU3, LYSMD3, LMAN1, CPN2, TPRG1, PYHIN1, ZIC5,
RDH14, EDDM3A, UQCC6, SGO1, SCUBE2, MAP6D1, SGTB, MRPS14, SEC14L5, WDR3, TFEC, ADRA1A, PPP2CA, PROSER2, NCAPH2, WDSUB1, NLRP3, CREM, GIN1, HOXB4, GDF10, SIRT4, CBR4, TTPA, QTMAN,
CP, LRRK2, NR0B1, LARP1B, NUDT13, PDZK1, PBK, RBM24, ACSS3, EPCAM, KLK13, NT5C2, FAM227B, LIN9, ME1, INTS6, CLIP4, DECR1, PSORS1C2, DECR2, IFNGR2, DDX60L, SPO11, CBLL1, SLC25A16,
KRTAP9-9, NDUFA10, SCFD2, LACTB2, NSD2, RAB2B, DGKH, FH, DRC8, HMCES, MGAT4A, SRGN, RBM3, LRP5L, LPAR4, COL15A1, PARP16, RBP1, NAE1, MAP2K1, RHAG, SLC30A7, KDM5D, BMP2K, ARHGEF16,
TKTL1, FAM3C, TTC9, TM2D2, ZNF438, GFRAL, TRPA1, HS6ST1, NDUFV3, WDR49, LOC200726, MUC20, POU2F1, CRYBG1, PDIK1L, CCDC93, TMEM200A, XRRA1, PROK2, SPATA9, PTP4A2, CREG1, MEDAG, CYB5R4, CDH26,
STK17B, GTF2F2, DNPH1, KRTAP1-5, SSBP3, EFCAB13, SLC25A37, USP1, AAGAB, ADSS2, SIRPB1, CTCFL, BRD1, WASL, MAP7, ZNF860, CCNC, LDAF1, RNF144B, SLC4A4, SMCO3, PAPSS2, FMO2, XKR3, KDM4C,
CKAP2L, LYZ, RAB6C, TMEM167A, FRMD4B, ELP3, GATAD1, ZNF395, ERCC6L, IDO2, ZNF254, KCNG3, ENOX1, ZBTB4, KPNA2, FAM3B, PIGA, RAB6D, RGL4, TYMSOS, TCF21, FZD5, ELF1, FAM47C, MAN1A1,
DNAI4, PCYOX1, MDFIC, NIBAN1, CLEC4D, LRIT3, GLYATL2, ZNF326, PEX2, ACOT1, SLC6A6, ZNF74, ACTG1, VEPH1, ZNF721, DZIP3, MOCS3, LRRC58, RRS1, SETD5, HOXB2, FYRD1, LRRC8D, FAM47A, NUP42,
NAAA, AIFM1, SEC24A, PPP1CB, TARS3, KLRF1, GFPT1, TOR1AIP1, DCUN1D4, PLEKHO2, CHD9, UBE2F, IHO1, LHCGR, AMTN, RERG, POC1B-GALNT4, IL17C, DTWD1, MS4A7, FAM8A1, CYBB, VWA8, PF4V1, FAN1,
PRF1, TMEM215, SMAD5, TMPRSS15, CEP43, DHX40, SSR3, CEP70, CAMLG, TMEM165, LIG4, MACO1, GALNT4, CRELD2, C8orf88, CLK1, CYSLTR2, CDC23, CEP350, FDCSP, TMEM17, EIF1B, SYCE3, ING5, OOEP,
CDH1, CCNQ, NEK4, MFAP5, DNAJC15, UBE2K, MANEA, BSPH1, MACIR, TSLIG2, RASAL2, CSN2, PURG, LAMP2, COL9A1, RNF180, CTLA4, MBIP, DDX31, TNKS2, ERO1B, CRYGD, GTF2IRD2B, SYNJ2, FBRSL1,
BNC1, ZNRF1, HFM1, PLEKHA3, SLC9A2, OBI1, FRAS1, FNBP1L, SLC22A15, HACD3, ZNF549, ATP2C1, MACROH2A2, DEFB103B, SLC25A30, MB21D2, FAM24A, GEMIN5, PIGM, GTF2IRD2, RAC1, PEX1, SLC25A17, DPH3P1, PLS1,
PTPN11, ANKLE1, ANAPC5, ELP4, DENND1B, MCM9, TUBE1, PRR16, ULK2, SLC15A2, TSPYL5, GRIA2, ENPP3, TCEA1, TUT4, ZNF177, ADAM9, BKGD, WFDC8, WWC2, LIMA1, CCNB2, CDYL, ZNF491, FEZ1,
LIPG, ATXN7, SLC6A14, IL2, MAK16, FZD6, BRD7, CATSPERT, DNAJB9, ZNF559-ZNF177, THOC7, BTBD10, COQ7, TNFAIP8, PDHX, ZBTB1, ATXN1, GHR, DDX52, PGBD2, SHPRH, EXOSC2, GIPC2, ASB7, TOPBP1,
CEP120, ZNF804A, PTGFR, DCK, GCA, KERA, RSPO4, PTPRC, MZT1, SIGLEC10, POLR2D, SYS1, ACSL1, ADAM21, CEP55, TCF3, ATR, DCPH1, PRPSAP1, FUBP3, DARS1, RACGAP1, IL23R, RSPH9, POLK,
SENP7, TMEM252, FEZ2, UBXN2B, EMCN, EYS, PHYH, ZMAT1, MTFR1L, SCPEP1, PYROXD1, LTAP1, MOB1B, MGST1, RAI14, RESF1, CCNT2, RBM4B, LCOR, P2RX4, FBLN7, SLC24A1, EML5, SLC12A6, LBR,
ARHGAP11A, PRLR, DYNAP, DNAJB4, RREB1, YTHDF2, SLCO1B1, GLUL, HGF, YAF2, PIAS2, MCM8, C1QTNF7, CDH10, PCOLCE, KLK3, TNFRSF21, CLDN23, SLC11A2, AEBP2, CFH, CNOT10, AKNAD1, POMP, MUC15,
DPH3, ARID4A, TMED5, RBL1, NARS1, SLC7A14, PPIG, MASP1, SLC7A1, CADM1, CCNL1, SLC7A9, BCCIP, TLCD4, UBR1, RAB21, SLC10A2, SLC13A1, PLSCR4, WRN, LMO7, SLC46A3, TRIM33, CRISP3, TRAF3IP3,
KRT26, KCNE1, SMG7, CDK13, DNM1L, BTLA, DERL1, LYRM1, SESN1, MIR1915HG, PCDHGA7, PTPRN2, FBXO38, GOLT1B, WDR7, GNGT1, ANAPC16, TTC17, HAS2, HS6ST2, OCLN, NCAPH, LDAH, SLC25A40, HIF1A,
EPDR1, PJA2, TPM3, TCF24, ZFP62, OGG1, GPR82, ZNF611, LMTK2, CSF1, NAP1L5, FZD2, PDE3B, PCBP3, MEX3B, CFHR1, MCMBP, TRERF1, TMEM68, CDH9, UGT8, CSN1S1, ABCA5, E2F5, PSMD9,
FGF5, CRYZ, JAK2, STK32B, MBL2, MTFR1, KLHL1, ELOVL4, GNB4, DSG1, CCNG1, ABI3BP, TCFL5, RD3, TPP2, BRF2, RASSF2, NSUN7, MTPAP, GPR65, NTN4, STAG1, SRP9, TOPORS, PLOD2,
OTOGL, NCKAP1, NLRP9, LINC01465, CEP126, CNTN3, PLK2, WDR20, USP51, TBC1D4, PRDM1, ARL13B, PNPLA8, SGCB, PMAIP1, PAGE2B, PAAF1, UFSP2, FMR1, QRFPR, NFE2L1, DCAF12L1, JAK1, RWDD4, GNAI1,
DHX8, PAGE2, CTR9, MTUS1, DNAJC3, SLC4A7, PKDREJ, PIGY, SACM1L, SPICE1, SDE2, THAP5, DNAJC24, USP44, PAQR9, PALS1, CNIH1, AKIRIN2, ANGPTL3, TSG101, SLC25A13, PPP1R3B, PCDHB16, ZNF589, SERPINB13,
RCOR3, MSRB3, SGMS1, KLF11, MIER3, YIPF4, EXD2, VCPKMT, C2orf15, RGS18, RNF38, POLB, USP28, GLI2, USP48, FAM171A1, DUT, LZIC, SLBP, MRI1, ACAA1, NME5, PLCL1, MMP8, PIKFYVE,
FAS, ZNF711, DLAT, WDR77, PTGER3, RAPGEF4, RBM43, TRMT13, MAP7D2, PARD6B, DACH1, SKIC8, CPNE8, SC5D, HNRNPU, MRPL3, ARG1, PKD2, TMEM231, GCNA, C6orf118, RLN2, SAR1A, UBOX5, KASH5,
TESMIN, SNRNP27
